Pathway: Glycerolipid Metabolism
Species: Mus musculus
Database: SMPDB, Enrichment Map gene sets
Identifier: SMP0000039
Note: members projected from human orthologs

Genes (11):
Gpam Lipc Gpd2 Plpp2 Aldh3a1 Agpat1 Glyctk Akr1b1 Plpp1 Gpd1 Lpl
